left ventricular cardiac muscle tissue morphogenesis
Bos taurus, Gene Ontology annotations

The process in which the anatomical structures of left cardiac ventricle muscle are generated and organized.

Identifier: GO:0003220
Synonyms: left ventricular myocardium morphogenesis
Parent terms: is a ventricular cardiac muscle tissue morphogenesis; part of cardiac left ventricle morphogenesis
Aspect: biological process
Evidence codes: IEA electronic annotation

Genes annotated directly (1):
- EDNRA (endothelin receptor type A): involved in, IEA
